Transcription factor: KLF1 (KLF transcription factor 1) (part 4 of 5)
Species: Homo sapiens
Database: UniBind robust binding sites
Method: ChIP-seq peaks with a well-placed motif match, within 1000 bases of a transcription start site; from most of the collection's experiments

Genes with a site, most supported first, continued:
SEC23IP, FGFR2, NSMCE4A, IKZF5, ACADSB, AL357127.1, LHPP, EDRF1, EDRF1-DT, AL158835.2, DOCK1, LOC124902559, JAKMIP3, PWWP2B, LINC02870, ENSG00000226900, ENSG00000256925, KNDC1, UTF1, AL592071.1, MIR6743, SIRT3, PSMD13, PGGHG, B4GALNT4,
MIR210, MIR210HG, PHRF1, DEAF1, TALDO1, GATD1, GATD1-DT, SLC25A22, PANO1, AP006623.1, MUC5B-AS1, MIR6744, BRSK2, ENSG00000230834, TSSC4, TRPM5, CDKN1C, NAP1L4, ART5, ART1, NUP98, PGAP2, RHOG, TRIM68, CCKBR,
RRP8, ILK, AC091564.2, MRPL17, ENSG00000254712, TMEM9B, ENSG00000254860, SCUBE2, TMEM41B, LINC02709, SBF2-AS1, ZBED5, ZBED5-AS1, LOC124902629, ENSG00000289919, GALNT18-AS1, USP47, ENSG00000255400, PARVA, BMAL1, ENSG00000290083, RRAS2, COPB1, PSMA1, PDE3B,
CYP2R1, PLEKHA7, RPS13, TSG101, ENSG00000289499, E2F8, PRMT3, ENSG00000171714, SVIP, AC006299.1, BBOX1-AS1, KCNA4, ARL14EP, ARL14EP-DT, DNAJC24, DCDC1, PAX6, CSTF3, CSTF3-DT, KIAA1549L, SLC1A2-AS1, LDLRAD3, ALKBH3, ENSG00000246250, C11orf96,
MAPK8IP1, AMBRA1, ATG13, HARBI1, ARFGAP2, NR1H3, ACP2, MADD, RN7SL652P, PTPMT1, MTCH2, FNBP4, UBE2L6, SERPING1, MIR130AHG, CLP1, CTNND1, FAM111A, DTX4, MRPL16, TMEM109, TMEM109-DT, TMEM132A, VPS37C, TKFC,
DDB1, TMEM138, CYB561A3, TMEM216, CPSF7, SDHAF2, ENSG00000256591, AP003559.1, MYRF, FTH1, ENSG00000279491, INCENP, AP002793.1, EEF1G, ENSG00000289562, TUT1, ENSG00000255508, SNORA57, CSKMT, ENSG00000255432, C11orf98, LBHD1, UBXN1, BSCL2, POLR2G,
TMEM179B, AP001160.3, TMEM223, MIR6514, STX5, STX5-DT, WDR74, CHRM1-AS1, ATL3, NAA40, OTUB1, MACROD1, STIP1, ENSG00000289486, TRPT1, NUDT22, DNAJC4, FKBP2, LOC114841035, BAD, GPR137, MIR7155, ENSG00000289058, MAP4K2, MEN1,
GPHA2, SAC3D1, NAALADL1, ZNHIT2, AP003068.3, ENSG00000278952, ENSG00000289883, TALAM1, SCYL1, ENSG00000290026, KCNK7, RN7SL309P, RNASEH2C, AP5B1, BANF1, EIF1AD, GAL3ST3, YIF1A, ENSG00000289560, RIN1, NPAS4, MRPL11, ZDHHC24, ACTN3, RBM14,
RBM14-RBM4, RBM4B, ANKRD13D, AP001885.2, POLD4, AP003419.2, CARNS1, RPS6KB2, CABP2, ENSG00000289908, MIR6753, ENSG00000255236, KMT5B, CCND1, ANO1, PPFIA1, ENSG00000289074, DHCR7, DHCR7-DT, RNF121, XNDC1N, XNDC1N-ZNF705EP-ALG1L9P, LAMTOR1, P2RY6, PLEKHB1,
MRPL48, P4HA3, P4HA3-AS1, AP001372.1, SERPINH1, ENSG00000255326, MOGAT2, WNT11, TSKU, TSKU-AS1, AP003119.3, CAPN5, MYO7A, AP003680.1, GAB2, FAM181B, SYTL2, RAB38, NAALAD2, AP000722.1, SMCO4, MED17, MRE11, ANKRD49, ARHGAP42,
ARHGAP42-AS1, CEP126, CFAP300, YAP1, YAP1-DT, BIRC3, TMEM123, TMEM123-DT, DCUN1D5, DYNC2H1, MSANTD4, AASDHPPT, KBTBD3, GUCY1A2, SLN, C11orf65, LAYN, ALG9, PIH1D2, NKAPD1, NCAM1-AS2, TTC12, TTC12-DT, ZBTB16, ENSG00000289230,
RBM7, C11orf71, ENSG00000255663, CADM1, ZPR1, TMPRSS4, ARCN1, PHLDB1, BCL9L, MIR4492, RPS25, TRAPPC4, ENSG00000283704, SLC37A4, H2AX, C2CD2L, NLRX1, ENSG00000289553, NECTIN1, ENSG00000254854, SC5D, UBASH3B, NRGN, CCDC15, CCDC15-DT,
STT3A, ENSG00000149557, CHEK1, ENSG00000288907, CDON, AP000821.1, TIRAP, MIR6090, FLI1, KCNJ5-AS1, BARX2, NFRKB, ADAMTS15, ACAD8, THYN1, B4GALNT3, RNU7-103P, AC006205.1, WNK1, ADIPOR2, ENSG00000246627, AC125807.2, TSPAN9, CRACR2A, ENSG00000283138,
PARP11, TIGAR, AC006063.4, ANO2, TNFRSF1A, NCAPD2, MRPL51, ENSG00000255966, CHD4, ENSG00000285238, PIANP, COPS7A, AC125494.3, ENSG00000288814, USP5, TPI1, ATN1, C12orf57, RNU7-1, U47924.2, EMG1, PHB2, ENSG00000290146, CLSTN3, AC018653.3,
SLC2A3, RIMKLB, ENSG00000214826, LOC374443, LINC02470, LINC01559, ATF7IP, ENSG00000244573, ENSG00000290040, H4C16, RERG, PTPRO, EPS8, STRAP, MGST1, AEBP2, LDHB, ENSG00000285854, CMAS, ST8SIA1, ETNK1, ETNK1-DT, SOX5, AC022367.1, AC022509.3,
ITPR2, TM7SF3, MED21, BMAL2, MRPS35, ENSG00000256377, KLHL42, MANSC4, AMN1, AMN1-AS1, YARS2, AC087588.3, ALG10, ALG10B, AC090630.1, YAF2, PPHLN1, PUS7L, IRAK4, TWF1, PLEKHA8P1, ANO6, ARID2, SLC38A2, SLC38A2-AS1,
SLC38A4, VDR, AC121338.2, COL2A1, SENP1, PFKM, ASB8, ENSG00000269514, SNORA2A, KANSL2, CCNT1, RND1, FKBP11, ARF3, ENSG00000272822, WNT10B, RHEBL1, DHH, LMBR1L, TUBA1A, TUBA1C, ENSG00000258101, PRPF40B, FMNL3, TMBIM6,
NCKAP5L, BCDIN3D-AS1, BCDIN3D, GPD1, LARP4, SLC11A2, RNU6-1273P, TFCP2, POU6F1, SLC4A8, GALNT6, SLC4A8-AS1, SCN8A, ACVRL1, TAMALIN, KRT80, KRT18, KRT8, TNS2, TNS2-AS1, ITGB7, SP1, PRR13, ENSG00000257379, ATP5MC2,
LINC03233, ENSG00000277129, MIR615, CBX5, HNRNPA1, ENSG00000289154, NFE2, COPZ1, ZNF385A, AC079313.2, ITGA5, ORMDL2, SARNP, DNAJC14, TMEM198B, DGKA, CDK2, PMEL, AC025162.1, RAB5B, IKZF4, ZC3H10, AC034102.6, RNF41, COQ10A,
ENSG00000274569, AC024884.2, TIMELESS, GLS2, ENSG00000285528, RBMS2, NACA, ACKR5, NEMP1, STAT6, MIR1228, LOC128125814, OS9, TSPAN31, CTDSP2, ATP23, LRIG3, SLC16A7, MON2, PPM1H, AVPR1A, ENSG00000279444, WIF1, HMGA2, TMBIM4,
ENSG00000228144, SAXO6, RAP1B, ENSG00000289173, NUP107, LOC100507250, SLC35E3, YEATS4, CCT2, CNOT2, PRANCR, PTPRB, RAB21, TPH2, ATXN7L3B, AC025257.1, NAP1L1, BBS10, E2F7, SYT1, PAWR, TMTC2, AC091214.1, ALX1, RLIG1,
TMTC3, CEP290, AC010201.3, GALNT4, ENSG00000270344, POC1B-GALNT4, BTG1, EEA1, NUDT4, ENSG00000257252, LOC105369911, CEP83, CEP83-DT, MIR5700, NDUFA12, NR2C1, METAP2, NTN4, LTA4H, CDK17, CFAP54, NEDD1, SLC25A3, ACTR6, ENSG00000257489,
GOLGA2P5, SCYL2, DEPDC4, ANO4, HSP90B1, TTC41P, MIR3652, UQCC6, NOPCHAP1, WASHC4, CASC18, ENSG00000277715, POLR3B, RIC8B, ENSG00000257545, MTERF2, ABTB3, PWP1, ASCL4, SSH1, SVOP, ENSG00000279630, USP30, TCHP, C12orf76,
ARPC3, GPN3, FAM216A, VPS29, RAD9B, ENSG00000278993, PPTC7, PPP1CC, RPH3A, RBM19, FBXO21, KSR2, WSB2, SUDS3, LOC124903031, PRKAB1-AS1, CIT, PXN, RNU4-1, RNU4-2, COX6A1, ENSG00000111780, RNF10, LOC128071547, CABP1-DT,
C12orf43, CAMKK2, ANAPC5, ENSG00000256742, RHOF, AC084018.2, SETD1B, LINC01089, AC069503.3, DIABLO, CLIP1, ENSG00000289831, CCDC62, ENSG00000280138, ARL6IP4, MPHOSPH9, CDK2AP1, SBNO1, SBNO1-AS1, MIR8072, KMT5A, RILPL1, TCTN2, ATP6V0A2, CCDC92,
ZNF664, AC068790.6, ENSG00000274874, ENSG00000178882, UBC, MIR5188, DHX37, TMEM132B, ENSG00000279581, ENSG00000280002, ADGRD1, SFSWAP, ULK1, ENSG00000255992, NOC4L, DDX51, ENSG00000256943, GALNT9, ENSG00000255916, ENSG00000280311, ZNF605, LOC124903064, ZNF84, ZNF84-DT, ENSG00000289235,
IL17D, AL161772.1, ENSG00000234685, ENSG00000262619, SACS, LSP1P1, ENSG00000276958, NUP58, AL590787.1, SHISA2, WASF3, GPR12, USP12, ENSG00000230641, RASL11A, LINC00543, PAN3, MTUS2, SLC7A1, N4BP2L1, KL, STARD13, CCDC169, CCDC169-SOHLH2, SPART-AS1,
SPART, ALG5, EXOSC8, TRPC4, ENSG00000287477, UFM1, LINC00571, LHFPL6, ELF1, WBP4, ENSG00000226519, SMIM2-AS1, NUFIP1, GPALPP1, SLC25A30, ENSG00000251015, COG3, LRCH1, NUDT15, ITM2B, FNDC3A, AL161421.1, PHF11, RCBTB1, ARL11,
EBPL, KPNA3, AL136301.1, ENSG00000176124, DLEU2, ENSG00000275559, ENSG00000276089, INTS6, INTS6-AS1, NEK5, LOC101929657, ENSG00000290856, DIAPH3, DIS3, PIBF1, TBC1D4, UCHL3, ENSG00000261553, LMO7, LMO7-AS1, SLAIN1, MIR3665, OBI1, AL354811.1, SOX21,
SOX21-AS1, UGGT2, IPO5, FARP1, ENSG00000260992, ENSG00000203441, ZIC5, TPP2, TEX30, NAXD, NAXD-AS1, PRECSIT, ENSG00000290808, AL353704.1, ATP11A, ENSG00000274922, ENSG00000289354, PCID2, CUL4A, GRTP1, TTC5, AL356019.1, CCNB1IP1, TEP1, PIP4P1,
PNP, AL161668.4, ARHGEF40, ZNF219, AL161668.1, HNRNPC, TOX4, RAB2B, SALL2, MRPL52, RBM23, ENSG00000237054, PRMT5, PRMT5-DT, ENSG00000280129, C14orf93, PSMB5, CDH24, LOC105370705, CEBPE, RNF212B, PPP1R3E, THTPA, AP1G2, DHRS4L2,
AL136419.3, EMC9, RNF31, PSME2, ENSG00000259529, TM9SF1, ENSG00000288820, GMPR2, NEDD8, NEDD8-MDP1, NYNRIN, KHNYN, CBLN3, COCH, ENSG00000289111, NPAS3, SPTSSA, EAPP, SNX6, CFL2, PSMA6, NKX2-1, ENSG00000253563, MIR4503, FOXA1,
TTC6, TRAPPC6B, KLHL28, TOGARAM1, PRPF39, PRPF39-DT, FKBP3, RPL36AL, MGAT2, POLE2, KLHDC2, FRMD6, ENSG00000258537, NID2, PTGER2, ENSG00000289424, TXNDC16, GPR137C, FERMT2, AL352979.4, AL365295.1, CDKN3, CGRRF1, MAPK1IP1L, DLGAP5,
KTN1, KTN1-AS1, ENSG00000258592, AP5M1, EXOC5, SLC35F4, ARMH4, RTN1, LRRC9, AL133299.1, SIX1, TRMT5, SLC38A6, HIF1A-AS3, WDR89, LOC105370532, SGPP1, SYNE2, AKAP5, ZBTB25, ZBTB1, FUT8, ENSG00000276116, PALS1, ATP6V1D,
EIF2S1, VTI1B, ZFP36L1, ENSG00000289626, AL391262.1, AL133445.3, MED6, MAP3K9, MAP3K9-DT, ENSG00000275630, SIPA1L1, ENSG00000176043, ENSG00000252839, ENSG00000133961, ACOT1, ACOT2, PNMA1, PTGR2, ENSG00000258653, PGF, EIF2B2, JDP2, ENSG00000259319, ENSG00000289918, RNA5SP387,
ANGEL1, AC007375.3, POMT2, GSTZ1, SPTLC2, SNW1, SLIRP-OT1, NRXN3, CEP128, GTF2A1, GTF2A1-AS1, KCNK10, AL162171.1, PTPN21, FOXN3, FOXN3-AS1, FOXN3-AS2, EFCAB11, ENSG00000259053, KCNK13, NRDE2, ENSG00000287663, RPS6KA5, CCDC88C, CCDC88C-DT,
CPSF2, NDUFB1, LGMN, ITPK1, UBR7, GON7, BTBD7, UNC79, AL132642.1, SERPINA5, GSC, ENSG00000285205, DICER1, DICER1-AS1, SYNE3, SYNE3-AS1, GLRX5, SNHG10, SCARNA13, TUNAR, C14orf132, BDKRB2, ENSG00000258691, VRK1, CCDC85C,
AL160313.1, EVL, MIR151B, YY1, SLC25A29, RN7SKP92, LINC00523, LINC02314, ENSG00000259088, AL118558.3, ENSG00000289482, ENSG00000258959, MOK, ZNF839, LINC02323, RCOR1, ENSG00000259515, EIF5, ENSG00000291313, CKB, TRMT61A, ENSG00000260285, RNU7-160P, PPP1R13B, PPP1R13B-DT,
AL583722.4, ADSS1, AL583810.1, CEP170B, AHNAK2, CDCA4, LOC124903398, JAG2, NUDT14, ENSG00000257622, BTBD6, MTA1-DT, TEDC1, IGHV4-30-2, IGHV3-72, TUBGCP5, GOLGA6L2, OCA2, LINC02249, CHRFAM7A, ARHGAP11B-DT, ARHGAP11B, MTMR10, ENSG00000259720, KLF13,
ENSG00000277500, OTUD7A, CHRNA7, AVEN, ZNF770, DPH6, DPH6-DT, CDIN1, SPRED1, THBS1, SRP14, SRP14-DT, BMF, BUB1B, INAFM2, DISP2, ENSG00000289148, IVD, CHST14, CCDC32, CHAC1, EXD1, CHP1, OIP5-AS1, OIP5,
NUSAP1, RTF1, TYRO3, ENSG00000259838, PLA2G4B, MIR4310, HAUS2, LRRC57, ENSG00000285942, ENSG00000260282, TMEM62, PDIA3, CATSPER2P1, ELL3, CTDSPL2, ENSG00000259595, EIF3J, EIF3J-DT, SPG11, AC051619.6, SLC30A4, ENSG00000179362, CEP152, ENSG00000259700, GALK2,
COPS2, ENSG00000259467, AP4E1, ENSG00000273674, TIPE3, LYSMD2, TMOD3, MYO5A, DNAAF4, DNAAF4-CCPG1, CGNL1, GCOM1, MYZAP, ALDH1A2, SLTM, CCNB2, ENSG00000259238, ENSG00000259675, VPS13C, ENSG00000259251, Metazoa_SRP, APH1B, CA12, HERC1, SNX1,
AC100830.2, SPG21, SLC51B, DPP8, SLC24A1, INTS14, DENND4A, MIR4311, DIS3L, DIS3L-AS1, MAP2K1, ZWILCH, RPL4, SMAD3, C15orf61, IQCH-AS1, MAP2K5, MAP2K5-DT, SKOR1, CALML4, EWSAT1, GLCE, UACA, THAP10, LRRC49,
THSD4, CT62, PARP6, HEXA, HEXA-AS1, ENSG00000260729, ARIH1, ENSG00000261423, NEO1, HCN4, NPTN, LOXL1-AS1, ISLR2, SEMA7A, UBL7, UBL7-DT, ARID3B, CLK3, EDC3, MIR4513, SCAMP2, MPI, FAM219B, COX5A, PPCDC,
ENSG00000260483, COMMD4, AC105137.2, PTPN9, IMP3, AC105020.6, SNX33, CIMAP1C, ENSG00000187812, ENSG00000291009, FBXO22, TMEM266, ISL2, AC090181.2, TSPAN3, CSPG4P13, ENSG00000260776, ENSG00000290665, SKIC8, AC090607.5, HYKK, LOC646938, AC023302.2, CEMIP, MESD,
CFAP161, STARD5, LOC105370921, ENSG00000259692, MEX3B, C15orf40, ENSG00000260608, ENSG00000288850, BTBD1, MIR4515, TM6SF1, AC024270.5, SH3GL3, ENSG00000259404, ENSG00000259609, ENSG00000291062, WDR73, NMB, DET1, ENSG00000173867, MFGE8, FANCI, MIR9-3HG, AC133637.2, TICRR,
KIF7, ARPIN, ARPIN-AP3S2, ZNF710, BLM, MAN2A2, VPS33B, VPS33B-DT, AC068831.6, ENSG00000284946, ENSG00000272888, ENSG00000289200, CHD2, MIR3175, MCTP2, FAM169BP, ENSG00000259424, ENSG00000259621, SYNM, ENSG00000259475, RN7SL484P, ENSG00000259655, ADAMTS17, LINS1, ASB7,
ALDH1A3, TM2D3, ENSG00000289028, UBE2Q2P13, POLR3K, SNRNP25, NPRL3, HBAP1, PDIA2, RPL23AP5, ENSG00000230428, MCRIP2, WDR90, ENSG00000228201, RHOT2, RHBDL1, STUB1, STUB1-DT, ENSG00000279441, JMJD8, METRN, ENSG00000279136, MSLNL, RPUSD1, CHTF18,
GNG13, C1QTNF8, ENSG00000260702, CACNA1H, ENSG00000259910, AC120498.6, AC120498.10, UBE2I, AC120498.9, TSR3, GNPTG, TELO2, NUBP2, SPSB3, TBL3, ENSG00000277602, NHERF2, PGP, ECI1-AS1, RNPS1, ENSG00000260778, TEDC2, ENSG00000260874, NTN3, TBC1D24,
AC106820.4, AMDHD2, PDPK1, ENSG00000260565, SRRM2, SRRM2-AS1, LOC101929566, PKMYT1, AC004233.3, HCFC1R1, THOC6, MMP25, IL32, ZSCAN10, ZNF213-AS1, ZNF213, ZNF263, TIGD7, ZNF75A, ZNF174, ZSCAN32, NAA60, ZNF597, ENSG00000263212, SLX4,
DNASE1, TRAP1, LOC105371062, PAM16, MGRN1, NUDT16L1, AC020663.2, SMIM22, GLYR1, SEC14L5, ALG1, NAGPA, ENSG00000260338, ABAT, ENSG00000140650, TMEM186, USP7, ATF7IP2, EMP2, ENSG00000262703, SNX29, NPIPB2, PARN, ENSG00000273804, PDXDC1,
AC138932.5, NTAN1, MARF1, MIR484, CEP20, RPS15A, ARL6IP1, ENSG00000260342, ENSG00000260430, ITPRIPL2, ENSG00000261427, ENSG00000280265, TMC5, AC002550.2, GPRC5B, THUMPD1, LYRM1, SMG1P3, AC005632.6, CDR2, CDR2-DT, SCNN1G, COG7, LOC124903667, GGA2,
PALB2, DCTN5, RBBP6, TNRC6A, ARHGAP17, ENSG00000260714, ENSG00000262587, LCMT1P1, ZKSCAN2, ZKSCAN2-DT, KDM8, NPIPB7, TUFM, SH2B1, AC133550.3, SPNS1, ENSG00000261067, ENSG00000290680, SLC7A5P1, ENSG00000288632, KIF22, AC009133.2, ENSG00000280607, PRRT2, ENSG00000238045,
ENSG00000280893, MVP, CDIPT, CDIPTOSP, AC120114.2, KCTD13, ENSG00000247735, TAOK2, YPEL3, YPEL3-DT, CD2BP2, ENSG00000260219, TBC1D10B, ZNF768, ENSG00000278922, ZNF688, AC002310.2, ENSG00000288983, FBRS, SRCAP, SRCAP-AS1, ENSG00000260899, TMEM265, PHKG2, RNF40,
CFAP119, ENSG00000280211, MIR762HG, MIR4519, BCL7C, MIR762, ORAI3, ENSG00000261487, STX4, AC135050.4, ENSG00000280160, KAT8, PRSS36, ITGAX, AC026471.3, AC023824.1, LOC112268173, ENSG00000260782, GPT2, LONP2, SIAH1, N4BP1, ENSG00000289119, CNEP1R1, CHD9,
RPGRIP1L, FTO, IRX3, ENSG00000245694, SLC6A2, BBS2, MT1M, RSPRY1, PSME3IP1, ARL2BP, ADGRG1, KATNB1, AC092118.2, GINS3, AC009118.2, GOT2, ENSG00000245768, CDH5, TK2, CKLF, CKLF-CMTM1, CMTM3, ENSG00000288854, PHAF1, SLC9A5,
PLEKHG4, RNU1-123P, ZDHHC1, AC027682.2, AC027682.3, ACD, PARD6A, GFOD2, TSNAXIP1, RANBP10, CENPT, NRN1L, DPEP2NB, ESRP2, SLC7A6, CDH3, CDH3-AS1, TANGO6, SNTB2, VPS4A, WWP2, EXOSC6, DDX19A, DDX19A-DT, MTSS2,
ENSG00000279123, ZNF23, ENSG00000247324, TAT-AS1, PHLPP2, DHODH, ZFHX3-AS1, MLKL, FA2H, ZNRF1, ZFP1, CFDP1, AC009163.7, TMEM231, AC025287.2, ADAT1, ADAMTS18, AC025284.1, NUDT7, ENSG00000260706, C16orf46, ENSG00000245059, GAN, ENSG00000289067, CMIP,
AC099524.1, ENSG00000197943, ENSG00000261235, NECAB2, ENSG00000260410, HSDL1, DNAAF1, ENSG00000261471, COTL1, ZDHHC7, CIBAR2, AC092275.1, GINS2, ENSG00000268505, LINC01082, ENSG00000289423, AC105429.1, ZCCHC14, ZCCHC14-DT, BANP, AC134312.3, SNAI3, PIEZO1, GALNS, TRAPPC2L,
CDH15, SLC22A31, VPS9D1-AS1, VPS9D1, ZNF276, FANCA, DEF8, CENPBD1P, AFG3L1P, PRDM7, RPH3AL, ENSG00000262294, GLOD4, MRM3, AC087392.5, TIMM22, YWHAE, INPP5K, PITPNA-AS1, PITPNA, SLC43A2, PRPF8, AC130343.2, MIR22, RPA1,
SMYD4, RTN4RL1, OVCA2, AC090617.10, SGSM2, AC006435.1, MNT, METTL16, MIR6776, ENSG00000262903, ANKFY1, UBE2G1, ENSG00000229782, MYBBP1A, SMTNL2, PELP1, PELP1-DT, RNF167, SLC25A11, INCA1, ZNF594, ZNF594-DT, DERL2, MIS12, NLRP1,
PIMREG, PITPNM3, TXNDC17, KIAA0753, LOC122526780, MED31, C17orf100, DVL2, GPS2, SPEM2, SENP3, FXR2, TP53, BORCS6, AURKB, PFAS, NTN1, CFAP52, STX8, ENSG00000279542, ZNF18, ENSG00000289910, MAP2K4, RPL21P122, COX10,
COX10-DT, HS3ST3B1, LOC124903931, ENSG00000279660, ENSG00000251537, AC005324.5, CENPV, MPRIP, AC104024.4, COPS3, NT5M, MED9, ENSG00000273948, ENSG00000274836, DRG2, ALKBH5, FLII, SMCR8, TOP3A, SHMT1, LINC02076, AC124066.1, MFAP4, LOC105371574, ALDH3A2,
ULK2, DHRS7B, MAP2K3, AC068418.1, TMEM97, AC015917.2, SUPT6H, SDF2, RAB34, NEK8, ERAL1, ENSG00000264066, MIR451B, MIR144, MIR4732, MIR451A, AC024267.3, DHRS13, PHF12, ABHD15, ENSG00000290082, ANKRD13B, EFCAB5, BLMH, CPD,
ATAD5, TEFM, ENSG00000264148, ENSG00000266865, LOC107984974, NF1, MIR4733HG, MIR4733, RAB11FIP4, ENSG00000278977, MIR4724, COPRS, UTP6, RNA5SP437, LRRC37B, ENSG00000264300, ENSG00000277511, ZNF207, MIR632, TMEM132E, RAD51D, NLE1, SLFN11, PEX12, TAF15,
AC015849.2, RDM1, AC243829.1, ZNHIT3, DHRS11, LHX1-DT, AATF, AC243654.1, DUSP14, ENSG00000289110, SOCS7, ARHGAP23, SRCIN1, EPOP, MIR4734, AC006449.6, MLLT6, AC006449.2, MIR4726, CISD3, CWC25, MIR4727, RPL23, SNORA21, PLXDC1,
ENSG00000266101, CDK12, PPP1R1B, ORMDL3, LRRC3C, AC090844.2, GSDMA, THRA, NR1D1, RAPGEFL1, WIPF2, ENSG00000287644, TNS4, SMARCE1, AC073508.3, ENSG00000264488, KRT34, KRT16, KRT17, KRT42P, HAP1, AC125257.1, ODAD4, ZNF385C, DHX58,
HSPB9, RAB5C, ENSG00000267261, ENSG00000267658, ATP6V0A1, MIR5010, HSD17B1-AS1, COASY, TUBG1, RETREG3, TUBG2, AC100793.2, RPL27, IFI35, BRCA1, NBR1, ENSG00000267002, DHX8, MEOX1, PYY, NAGS, LSM12, HROB, MIR6782, ENSG00000267750,
LOC124904009, GRN, FAM171A2, GPATCH8, DBF4B, EFTUD2, DNAAF19, KIF18B, ENSG00000267334, NMT1, DCAKD, HEXIM1, AC142472.1, HEXIM2-AS2, ENSG00000267446, ENSG00000291175, SPPL2C, ENSG00000264589, MAPT-IT1, ENSG00000261575, ENSG00000291018, WNT3, GOSR2, ENSG00000261886, ENSG00000262633,
ITGB3, ENSG00000259753, EFCAB13, ENSG00000263293, AC040934.1, KPNB1-DT, LRRC46, MRPL10, SCRN2, CBX1, HOXB-AS3, HOXB9, HOXB13, CALCOCO2, PHOSPHO1, ZNF652, ZNF652-AS1, PHB1, NGFR, KAT7, DLX3, AC009720.1, SAMD14, ENSG00000249406, XYLT2,
ENSG00000253102, SPATA20, SPAG9, AC005823.2, COX11, STXBP4, HLF, MMD, TRIM25, AC015912.3, COIL, SCPEP1, MRPS23, SRSF1, ENSG00000266086, RNU1-108P, RAD51C, TEX14, IGBP1C, PPM1E, SMG8, DHX40, VMP1, PTRH2, RNFT1,
RNFT1-DT, LOC100996660, APPBP2, ENSG00000259349, PPM1D, TBX2, ENSG00000267280, INTS2, RN7SL800P, TLK2, MRC2, LOC107985020, DCAF7, ENSG00000288894, LIMD2, CCDC47, DDX42, PSMC5, FTSJ3, TCAM1P, CD79B, ENSG00000285947, ICAM2, TEX2, MIR6080,
AXIN2, CACNG5, AC005544.1, HELZ, NOL11, ENSG00000237854, LOC124904048, ENSG00000291214, PRKAR1A, ABCA5, KCNJ2, KCNJ2-AS1, SSTR2, ENSG00000264860, VCF1, MTNAP1, CPSF4L, CDC42EP4, TTYH2, MGC16275, RAB37, HID1, CDR2L, JPT1, NUP85,
SLC25A19, TSEN54, SAP30BP-AS1, ITGB4, H3-3B, UNK, MIR4738, AC087289.1, WBP2, TRIM65, AC087289.2, FBF1, EVPL, PRCD, SNHG16, AC015802.4, ST6GALNAC2, ST6GALNAC1, LOC105274304, SEPTIN9-DT, LOC400622, SYNGR2, ENSG00000279886, ENSG00000267737, PGS1,
CANT1, C1QTNF1, C1QTNF1-AS1, CBX4, AC100791.1, AC116025.2, GAA, SLC26A11, SGSH, RNF213, AC120024.1, ENSG00000290024, MIR657, MIR3065, MIR338, AC027601.4, SLC38A10, ENSG00000263154, PDE6G, CCDC137, OXLD1, HGS, ARL16, MIR6786, SLC25A10,
ENSG00000262831, ARHGDIA, DCXR, DCXR-DT, GPS1, RFNG, DUS1L, SLC16A3, AC132872.1, LINC01970, RAB40B, ENSG00000289945, THOC1, ENSG00000263884, ENOSF1, SMCHD1, CBX3P2, EMILIN2, ENSG00000289061, TGIF1, AP005203.1, EPB41L3, L3MBTL4, GACAT2, NDUFV2,
ENSG00000265257, ENSG00000288939, ENSG00000263627, RAB31, VAPA, AC006238.1, APCDD1, NAPG, PIEZO2, MIR7153, AP001120.1, MPPE1, AP001269.4, AFG3L2, PTPN2, AP005131.1, ANKRD20A5P, CYP4F35P, RBBP8, AC090912.1, MIR4741, ANKRD29, TTC39C-AS1, TAF4B, LOC105372045,
DSC2, ENSG00000265888, B4GALT6, GAREM1, LOC112268208, CCDC178, ASXL3, ENSG00000267642, DTNA, MAPRE2, ZSCAN30, ZNF271P, AC011815.1, MOCOS, COSMOC, FHOD3, TPGS2, KIAA1328, CELF4, LOC124904288, LINC01902, KC6, PIK3C3, EPG5, PSTPIP2,
ST8SIA5, ST8SIA5-DT, KATNAL2, HDHD2, ZBTB7C, C18orf32, AC100778.3, MIR1539, LIPG, CFAP53, MBD1, SKA1, ME2, ELAC1, ENSG00000267699, MEX3C, RAB27B, WDR7, TXNL1, ONECUT2, NARS1, ATP8B1-AS1, ATP8B1, MALT1, MALT1-AS1,
SEC11C, RAX, LMAN1, RELCH, AC064801.1, HMSD, CDH7, TMX3, RTTN, LOC105372180, ZNF407, ZNF407-AS1, AC015819.1, PTGR3, ENSG00000266256, MBP, ENSG00000267409, AC068473.5, KCNG2, TPGS1, GZMM, BSG, ENSG00000267036, AC004156.1, MISP,
ENSG00000267530, LOC101928450, MED16, RNU6-9, ARID3A, AC004528.2, ABCA7, ARHGAP45, SBNO2, CBARP, ENSG00000267778, CIRBP, AC005330.1, NDUFS7, ENSG00000248015, APC2, MBD3, UQCR11, ENSG00000267059, TCF3, REXO1, ENSG00000267125, AC012615.4, CSNK1G2, BTBD2,
ENSG00000275468, PEAK3, LMNB2, RNU6-993P, GNG7, THOP1, ZNF554, ZNF77, GNA11, NFIC, TEKTIP1, ENSG00000267436, ENSG00000267148, ATCAY, DAPK3, EBI3, MPND, MIR4746, UBXN6, HDGFL2, AC011498.1, DPP9, ENSG00000290068, TICAM1, UHRF1,
KDM4B, PTPRS, SAFB2, SAFB, DUS3L, RANBP3, RANBP3-DT, ENSG00000284490, ALKBH7, CD70, MCOLN1, PNPLA6, CAMSAP3, XAB2, PET100, ENSG00000268400, AC010336.3, PRR36, TIMM44, AC010336.8, CERS4, ENSG00000167774, RPS28, NDUFA7, MARCHF2,
ZNF414, ZNF559, ZNF559-ZNF177, ZNF561, ZNF561-AS1, ENSG00000196605, OLFM2, PPAN, PPAN-P2RY11, MRPL4, ICAM4, ICAM5, ICAM3, PDE4A, S1PR5, MIR1238, CDKN2D, ILF3, ILF3-DT, QTRT1, DNM2, MIR638, ENSG00000267082, DOCK6, TMEM205,
CCDC159, PLPPR2, SWSAP1, AC024575.1, PRKCSH, ODAD3, ECSIT, CNN1, ZNF627, ZNF833P, ENSG00000289985, ZNF823, ZNF491, AC008543.5, ZNF440, ZNF433-AS1, ENSG00000286098, ZNF433, ENSG00000257355, ZNF878, ENSG00000213297, ZNF625, ZNF44, ZNF563, ZNF799,
ENSG00000268744, ENSG00000196826, ZNF564, ZNF791, ZNF490, WDR83OS, ENSG00000269590, PRDX2, THSD8, DAND5, NFIX, TRMT1, MRI1, ENSG00000267582, MISP3, ASF1B, ADGRL1-AS1, ADGRL1, AC011509.3, DDX39A, PKN1, NDUFB7, SYDE1, AC004257.1, BRD4,
AC005785.1, MIR1470, TPM4, ENSG00000279198, KLF2-DT, KLF2, SLC35E1, LOC105372295, NWD1, AC008737.3, CPAMD8, USE1, NR2F6, ABHD8, MRPL34, MVB12A, AC010319.3, AC010618.2, RPS18P13, PIK3R2, ENSG00000268173, ENSG00000269145, MPV17L2, RAB3A, AC005759.1,
CIST1, PGPEP1, REX1BD, CRLF1, CRTC1, UPF1, NR2C2AP, SUGP1, MAU2, AC092067.1, ATP13A1, ENSG00000266904, ZNF56P, ZNF708, ZNF724, ENSG00000290593, ENSG00000267623, UQCRFS1, UQCRFS1-DT, PLEKHF1, URI1, ENSG00000267760, ENSG00000267662, AC011518.1, DPY19L3,
DPY19L3-DT, ANKRD27, RGS9BP, NUDT19, CEP89, FAAP24, RHPN2, AC008738.1, ENSG00000289378, LRP3, CEBPG, LSM14A, GARRE1, AC010504.1, UBA2, LOC124904695, ENSG00000268751, ZNF302, SCGB2B2, ENSG00000279329, ZNF181, AC020910.5, ENSG00000271109, LGI4, FXYD7,
FXYD5, LSR, ENSG00000288942, ENSG00000289845, HAUS5, HAUS5-DT, RBM42, ENSG00000226510, KMT2B, IGFLR1, LIN37, PROSER3, ARHGAP33, SDHAF1, ALKBH6, ENSG00000248101, LOC101927572, WDR62, THAP8, TBCB, POLR2I, ENSG00000279504, CAPNS1, ZNF146, ZNF565,
ZFP14, ZNF566, ZNF566-AS1, AC092295.1, ZNF260, ZNF529, ZNF529-AS1, ZNF382, ZNF461, ZNF567, ENSG00000225975, ZNF790-AS1, ZNF420, AC010632.1, ZNF585B, ZNF875, ZNF527, ZNF570, ZNF569, ZNF540, ZNF571, ZFP30, ZNF607, ENSG00000267552, ZNF573,
ENSG00000267422, SIPA1L3, WDR87, AC011479.3, DPF1, SPINT2, YIF1B, CATSPERG, PSMD8, TSLIG3C, AC067969.2, MAP4K1, EIF3K, ACTN4, LGALS7B, AC104534.1, ECH1, HNRNPL, SIRT2, NFKBIB, ENSG00000269172, SYCN, IFNL1, GMFG, SAMD4B,
AC011445.2, PAF1, MED29, RPS16, DLL3, PSMC4, ZNF546, ZNF780A, AC005614.1, ENSG00000269749, MAP3K10, AKT2, PLD3, SERTAD1, AC010271.2, SERTAD3, SERTAD3-AS1, BLVRB, SPTBN4, SHKBP1, COQ8B, SNRPA, ACTMAP, RAB4B, ENSG00000171570,
ENSG00000237118, TGFB1, B9D2, ENSG00000255730, EXOSC5, BCKDHA, DMAC2, AC243960.3, ENSG00000289298, CEACAM21, AC243960.1, RPS19, ARHGEF1, ATP1A3, ENSG00000285505, GSK3A, ENSG00000279539, ERF, ENSG00000268643, TMEM145, MEGF8, ENSG00000213904, ENSG00000231561, CEACAMP10, ZNF575,
ZNF576, IRGQ, SRRM5, SMG9, ZNF283, AC006213.2, ENSG00000267191, ZNF45, ZNF230, ZNF230-DT, ZNF223, ZNF284, ZNF224, ZNF226, AC138470.2, ZNF227, ZNF235, ENSG00000267173, ZNF285, ENSG00000267188, ZNF229, TOMM40, ENSG00000267282, APOC1P1, CLPTM1,
AC011481.1, CLASRP, TRAPPC6A, BLOC1S3, ERCC1, RTN2, MIR330, ENSG00000279407, ENSG00000267395, DMWD, FOXA3, IRF2BP1, MYPOP, NANOS2, ENSG00000277748, PPP5C, ENSG00000279161, PRKD2, STRN4, FKRP, ARHGAP35, MIR3190, MIR3191, LOC124904731, AC008532.1,
MEIS3, NAPA, TPRX1, TPRX2, PLA2G4C, EMP3, GRWD1, SPHK2, AC022154.1, DBP, SEC1P, IZUMO1, BCAT2, HSD17B14, PPP1R15A, NUCB1, DHDH, BAX, GYS1, RUVBL2, ENSG00000267685, ENSG00000269706, NTF4, AC008687.3, ENSG00000283663,
SNRNP70, LIN7B, C19orf73, TRPM4, TEAD2, MIR150, PRRG2, NOSIP, PRR12, RRAS, PRMT1, TSKS, AP2A1, MIR4749, AC018766.1, MIR4750, ATF5, NUP62, VRK3, ZNF473, ZNF473CR, ZNF473-AS1, ENSG00000287001, MYH14, KCNC3,
ENSG00000142539, SHANK1, AC010325.2, KLK1, KLK4, KLK14, ENSG00000267905, ZNF613, ZNF880, ZNF808, ZNF468, CACNG6, CNOT3, LENG8, LENG8-AS1, LENG9, RDH13, PPP1R12C, TNNI3, AC010327.5, AC010327.7, PPP6R1, KMT5C, AC020922.4, SHISA7,
SSC5D, ZNF579, ZNF865, ZNF581, ZSCAN5A-AS1, AC006116.9, ZNF542P, ZNF460, ZNF460-AS1, ZNF543, ZNF548, ENSG00000269533, ZNF772, ENSG00000268163, ENSG00000268266, ZNF416, ZNF134, ZNF552, ENSG00000268750, ZNF587B, ZNF587, ZNF256, ZNF606, ZNF606-AS1, ZNF329,
SLC27A5, CHMP2A, UBE2M, ENSG00000267858, MZF1, RPL23AP79, ENSG00000223751, LINC01115, SNTG2, SNTG2-AS1, TRAPPC12, ADI1, LOC124907725, RPS7, LOC124907726, DCDC2C, AC010907.1, RNF144A, GRASLND, ENSG00000236008, ID2, MBOAT2, ENSG00000290023, IAH1, ADAM17,
ENSG00000271855, CYS1, PDIA6, LINC00570, LPIN1, DDX1, WDR35, WDR35-DT, ENSG00000223734, HS1BP3, ATAD2B, UBXN2A, RNU6-370P, TP53I3, ENSG00000276087, ADCY3, DNAJC27, DNAJC27-AS1, ENSG00000289567, CENPA, DPYSL5, AGBL5, AGBL5-AS1, OST4, ABHD1,
TCF23, EIF2B4, SNX17, PPM1G, FNDC4, ZNF512, ENSG00000259080, CCDC121, GPN1, SUPT7L, SLC4A1AP, MRPL33, FOSL2, PPP1CB, LOC100505774, YPEL5, DPY30, ENSG00000288937, SPAST, SLC30A6, SLC30A6-DT, BIRC6, TTC27, RMDN2, ATL2,
GALM, SOS1, EML4, EML4-AS1, KCNG3, PLEKHH2, PPM1B, ENSG00000273106, ENSG00000285542, SIX2, SRBD1, RHOQ, ATP6V1E2, CRIPT, PIGF, BCYRN1, ENSG00000234690, MSH2, KCNK12, FBXO11, LOC100506235, STON1-GTF2A1L, STON1, ERLEC1, ENSG00000115239,
EML6, PPP4R3B-DT, PPP4R3B, LOC100129434, ENSG00000271707, PUS10, PEX13, AHSA2P, USP34, USP34-DT, FAM161A, ENSG00000289247, COMMD1, AC093159.1, EHBP1, AC012368.1, LGALSL, ENSG00000223935, AFTPH, ENSG00000260101, SERTAD2, SLC1A4, SPRED2, C1D, PPP3R1-AS1,
PROKR1, NFU1, AAK1, GMCL1, C2orf42, PCYOX1, ATP6V1B1-AS1, TEX261, LOC105374796, ENSG00000258881, MCEE, MPHOSPH10, DYSF, CYP26B1, EXOC6B, SPR, RAB11FIP5, AC010913.1, SMYD5, PRADC1, CCT7, TPRKB, DUSP11, STAMBP, DGUOK-AS1,
BOLA3, BOLA3-DT, MTHFD2, AC073263.2, DCTN1, WDR54, ENSG00000159239, C2orf81, INO80B, INO80B-WBP1, MRPL53, TTC31, CCDC142, PCGF1, AUP1, HTRA2, AC104135.1, CTNNA2, TCF7L1, TGOLN2, ENSG00000290110, GGCX, VAMP8, USP39, C2orf68,
POLR1A, PTCD3, CHMP3, KRCC1, FOXI3, EIF2AK3-DT, IGKV6D-41, ZNF514, FAHD2A, ANKRD36C, TMEM127, CIAO1, KANSL3, LMAN2L, CNNM4, CNNM3, ENSG00000289135, ANKRD39, ANKRD36B, COX5B, TMEM131, INPP4A, TSGA10, AC079447.1, C2orf15,
MITD1, MRPL30, REV1, RPL31, AC016738.1, CNOT11, IL1R1, SLC9A2, MRPS9, MRPS9-AS2, TSLIG2, ENSG00000272994, NCK2, SULT1C2P2, LIMS1, RANBP2, MTLN, AC108463.2, ANAPC1, MERTK, TTL, POLR1B, IL1RN, PAX8-AS1, ENSG00000231292
